PLA1A (Homo sapiens): relations recorded in MSigDB transcription factor motif sets

PLA1A has its expression controlled by ETS2; FOXA2; HNF1A; MYOG; POU2F1.